GO term: multicellular organismal response to stress
Species: Mus musculus
Database: Gene Ontology annotations
Description: Any process that results in a change in state or activity of a multicellular organism (in terms of movement, secretion, enzyme production, gene expression, etc.) as a result of a stimulus indicating the organism is under stress. The stress is usually, but not necessarily, exogenous (e.g. temperature, humidity, ionizing radiation).
Identifier: GO:0033555
Parent terms: is a response to stress; is a multicellular organismal process
Child terms with annotated genes: response to isolation stress (3); fear response (54); response to pain (55); general adaptation syndrome (11); response to psychosocial stress (2)
Aspect: biological process
Evidence codes: IDA direct assay; IEA electronic annotation; IEP expression pattern; IMP mutant phenotype; ISO sequence orthology

Genes annotated directly (15):
- Pten (phosphatase and tensin homolog): involved in, IMP PMID:16675393
- Lrp11 (low density lipoprotein receptor-related protein 11): involved in, IEP (occurs in amygdala) PMID:25262641
- Hdac5 (histone deacetylase 5): acts upstream of or within, IMP PMID:17988634
- Adam11 (a disintegrin and metallopeptidase domain 11): involved in, IMP PMID:26269648
- Ncam1 (neural cell adhesion molecule 1): involved in, ISO
- Ppp3ca (protein phosphatase 3, catalytic subunit, alpha isoform): acts upstream of or within, IDA PMID:11782539
- Mecp2 (methyl CpG binding protein 2): acts upstream of or within, IMP PMID:17108082
- Umod (uromodulin): acts upstream of or within, IMP PMID:19214995
- Ido1 (indoleamine 2,3-dioxygenase 1): acts upstream of or within, IMP PMID:19234218
- Selenon (selenoprotein N): acts upstream of or within, IMP PMID:21858002
- D130043K22Rik (RIKEN cDNA D130043K22 gene): acts upstream of or within, IMP PMID:27510895
- Nos1 (nitric oxide synthase 1, neuronal): involved in, IEA; ISO
- Kcne2 (potassium voltage-gated channel, Isk-related subfamily, gene 2): involved in, IMP PMID:24595108
- Comt (catechol-O-methyltransferase): acts upstream of or within, IMP PMID:31164811
- Grm7 (glutamate receptor, metabotropic 7): acts upstream of or within, IMP PMID:12814372

Genes annotated directly: involved in, IEA (6):
- Avp (arginine vasopressin)
- Dbh (dopamine beta hydroxylase)
- Pnoc (prepronociceptin)
- Hmgcs2 (3-hydroxy-3-methylglutaryl-Coenzyme A synthase 2)
- Prkcg (protein kinase C, gamma)
- Crhr1 (corticotropin releasing hormone receptor 1)

Further genes annotated to more specific terms (108):
Morc1, Ntrk1, Trpa1, Eif4g1, Glp1r, Scn9a, Grik1, Ednrb, Oxt, Sod2, Kctd16, Vdac3, Slitrk4, Tspo, Crhr2, Mtor, Osm, Tacr1, Asic1, Mapk8ip2, Dpp4, Ccl2, Scn10a, Eif4e, Cacna1e,
Esr2, Drd4, Tac1, Taar4, Hsp90aa1, Large1, Calca, Cntnap2, Penk, Spire1, Brinp1, Gng7, Ucn3, Mdk, Kcnip3, Htr1a, Vdac1, Atp1a3, Bcl2, Gm14376, Nmur2, Akt1, Ret, Adrb1, Drd1,
Adra2a, Scn3a, Pde8b, Deaf1, Slc6a2, Atat1, Thbs1, Zfp212, P2rx3, Gpr39, Grik2, Cacna1a, Adcyap1, Nr2e1, Pirt, Crh, Asic4, Tmem45b, Gch1, Vwa1, Slco1b2, Lypd1, Htr7, Atp1a2, Aqp9,
P2rx2, Neurod2, Thbs4, Grin2b, Ucn2, Hcn1, P2rx4, Mrgprb2, Lpar5, Iglon5, Nr4a2, Scn11a, Col6a1, Git2, Reln, Als2, Runx1, Slc45a4, Fbxl20, Rps6kb1, Cacna1b, Capn2, Dbi, Ext1, Ankfn1,
Bdnf, Htr2c, Gabra5, Usp46, Ucn, Slc1a1, Tmem74, Trpv1
